# 8-oxo-7,8-dihydroguanosine triphosphate pyrophosphatase activity

Organism: Macaca mulatta
Source: Gene Ontology annotations
Aspect: molecular function
Evidence codes: IBA biological aspect of ancestor; IEA electronic annotation

Catalysis of the reaction: 8-oxo-7,8-dihydroguanosine triphosphate (8-oxo-GTP) + H2O = 8-oxo-7,8-dihydroguanosine diphosphate (8-oxo-GDP) + phosphate. 8-oxo-7,8-dihydroguanosine triphosphate (8-oxo-GTP) is the oxidised form of the free guanine nucleotide and can act as a potent mutagenic substrate for transcription.

Genes annotated directly (2):
- NUDT1 (nudix hydrolase 1): enables, IEA; IBA
- NUDT15 (nudix hydrolase 15): enables, IBA; IEA

Identifier: GO:0008413
Synonyms: 7,8-dihydro-8-oxoguanine-triphosphatase activity; 8-oxo-7,8-dihydroguanine triphosphatase activity; 8-oxo-7,8-dihydroguanosine triphosphatase activity; 8-oxo-GTPase activity
Parent terms: is a nucleoside triphosphate diphosphatase activity
